Pathway: BIOCARTA_TFF_PATHWAY
Species: Rattus norvegicus
Database: MSigDB C2, Enrichment Map gene sets
Note: members projected from human orthologs

Genes (21):
- Grb2 (growth factor receptor bound protein 2)
- Apaf1 (apoptotic peptidase activating factor 1)
- Itgb1 (integrin subunit beta 1)
- Ctnnb1 (catenin beta 1)
- Mapk3 (mitogen activated protein kinase 3)
- Tff3 (trefoil factor 3)
- Tff1 (trefoil factor 1)
- Pik3r1 (phosphoinositide-3-kinase regulatory subunit 1)
- Bad (BCL2-associated agonist of cell death)
- Sos1 (SOS Ras/Rac guanine nucleotide exchange factor 1)
- Tff2 (trefoil factor 2)
- Mapk1 (mitogen activated protein kinase 1)
- Hras (HRas proto-oncogene, GTPase)
- Shc1 (SHC adaptor protein 1)
- Rhoa (ras homolog family member A)
- Egfr (epidermal growth factor receptor)
- Ghr (growth hormone receptor)
- Pik3cg (phosphatidylinositol-4,5-bisphosphate 3-kinase, catalytic subunit gamma)
- Casp9 (caspase 9)
- Erbb2 (erb-b2 receptor tyrosine kinase 2)
- Akt1 (AKT serine/threonine kinase 1)
